Organism: Homo sapiens
Source: MSigDB 2026.2.Hs, GO biological process

Members (38):
- PLCB1 (phospholipase C beta 1)
- PLA2G4F (phospholipase A2 group IVF)
- PRDX6 (peroxiredoxin 6)
- GPCPD1 (glycerophosphocholine phosphodiesterase 1)
- PLA2G10 (phospholipase A2 group X)
- ABHD16A (abhydrolase domain containing 16A, phospholipase)
- PLA2G6 (phospholipase A2 group VI)
- LIPC (lipase C, hepatic type)
- PLA2G4C (phospholipase A2 group IVC)
- PLA2G4E (phospholipase A2 group IVE)
- SMPD4 (sphingomyelin phosphodiesterase 4)
- GDPD3 (glycerophosphodiester phosphodiesterase domain containing 3)
- PAFAH1B2 (platelet activating factor acetylhydrolase 1b catalytic subunit 2)
- PLA2G5 (phospholipase A2 group V)
- ENPP6 (ectonucleotide pyrophosphatase/phosphodiesterase 6)
- PNLIPRP2 (pancreatic lipase related protein 2 (gene/pseudogene))
- PAFAH1B1 (platelet activating factor acetylhydrolase 1b regulatory subunit 1)
- PNPLA8 (patatin like domain 8, phospholipase A2)
- PNPLA7 (patatin like domain 7, lysophospholipase)
- PLA2G4D (phospholipase A2 group IVD)
- PLA2G4A (phospholipase A2 group IVA)
- ABHD12 (abhydrolase domain containing 12, lysophospholipase)
- APOC1 (apolipoprotein C1)
- GDE1 (glycerophosphodiester phosphodiesterase 1)
- PLA2G15 (phospholipase A2 group XV)
- PAFAH1B3 (platelet activating factor acetylhydrolase 1b catalytic subunit 3)
- LDLR (low density lipoprotein receptor)
- GDPD1 (glycerophosphodiester phosphodiesterase domain containing 1)
- PLB1 (phospholipase B1)
- PNPLA6 (patatin like domain 6, lysophospholipase)
- ENPP2 (ectonucleotide pyrophosphatase/phosphodiesterase 2)
- SYNJ1 (synaptojanin 1)
- INPP5F (inositol polyphosphate-5-phosphatase F)
- ABHD12B (abhydrolase domain containing 12B)
- PLA2G7 (phospholipase A2 group VII)
- PLA2G4B (phospholipase A2 group IVB)
- SCARB1 (scavenger receptor class B member 1)
- ABHD16B (abhydrolase domain containing 16B)

Gene list: GOBP_GLYCEROPHOSPHOLIPID_CATABOLIC_PROCESS
glycerophospholipid catabolic process
Exact source: GO:0046475
